# hair cycle process

Organism: Rattus norvegicus
Source: Gene Ontology annotations
Aspect: biological process
Evidence codes: IEA electronic annotation; ISO sequence orthology

A multicellular organismal process involved in the cyclical phases of growth (anagen), regression (catagen), quiescence (telogen), and shedding (exogen) in the life of a hair; one of the collection or mass of filaments growing from the skin of an animal, and forming a covering for a part of the head or for any part or the whole of the body.

Genes annotated directly (2):
- Cdh3 (cadherin 3): involved in, ISO
- Sox18 (SRY-box transcription factor 18): involved in, IEA; ISO

Genes annotated directly: acts upstream of or within, ISO (6):
Farp2, Ext1, Ercc2, Lrig1, Ctnnb1, Tspear

Further genes annotated to more specific terms (93):
- Lgr4 (leucine-rich repeat-containing G protein-coupled receptor 4)
- Tgfb2 (transforming growth factor, beta 2)
- Lamc1 (laminin subunit gamma 1)
- Trpc4ap (transient receptor potential cation channel, subfamily C, member 4 associated protein)
- Sox21 (SRY-box transcription factor 21)
- Dbi (diazepam binding inhibitor, acyl-CoA binding protein)
- Gorab (golgin, RAB6-interacting)
- Vangl2 (VANGL planar cell polarity protein 2)
- Runx3 (RUNX family transcription factor 3)
- Dsg4 (desmoglein 4)
- Dnase1l2 (deoxyribonuclease 1 like 2)
- Fzd6 (frizzled class receptor 6)
- Myo5a (myosin VA)
- Krt25 (keratin 25)
- Acvr1b (activin A receptor type 1B)
- Zdhhc21 (zDHHC palmitoyltransferase 21)
- Trps1 (transcriptional repressor GATA binding 1)
- Gnas (GNAS complex locus)
- Edar (ectodysplasin-A receptor)
- Zmpste24 (zinc metallopeptidase STE24)
- Foxi3 (forkhead box I3)
- Fst (follistatin)
- Pla2g10 (phospholipase A2, group X)
- Sostdc1 (sclerostin domain containing 1)
- Apcdd1 (APC down-regulated 1)
- Nsdhl (NAD(P) dependent 3-beta-hydroxysteroid dehydrogenase NSDHL)
- Lrp4 (LDL receptor related protein 4)
- Fgf7 (fibroblast growth factor 7)
- Eda (ectodysplasin-A)
- Nom1 (nucleolar protein with MIF4G domain 1)
- Tfap2c (transcription factor AP-2 gamma)
- Cd109 (CD109 molecule)
- Gli2 (GLI family zinc finger 2)
- Rbpj (recombination signal binding protein for immunoglobulin kappa J region)
- Ngfr (nerve growth factor receptor)
- Rhbdf2 (rhomboid 5 homolog 2)
- Pdgfa (platelet derived growth factor subunit A)
- Naglu (N-acetyl-alpha-glucosaminidase)
- Foxq1 (forkhead box Q1)
- Celsr1 (cadherin, EGF LAG seven-pass G-type receptor 1)
- Hoxc13 (homeobox C13)
- Foxe1 (forkhead box E1)
- Rela (RELA proto-oncogene, NF-kB subunit)
- Ldb2 (LIM domain binding 2)
- Inhba (inhibin subunit beta A)
- Edaradd (EDAR associated via death domain)
- Tmem79 (transmembrane protein 79)
- Bcl2 (BCL2, apoptosis regulator)
- Krt28 (keratin 28)
- Fgf10 (fibroblast growth factor 10)
- Krt17 (keratin 17)
- Dsc1 (desmocollin 1)
- Shh (sonic hedgehog signaling molecule)
- Psen2 (presenilin 2)
- Runx1 (RUNX family transcription factor 1)
- Nsun2 (NOP2/Sun RNA methyltransferase 2)
- Snai1 (snail family transcriptional repressor 1)
- Dlx3 (distal-less homeobox 3)
- Tp63 (tumor protein p63)
- Tnfrsf19 (TNF receptor superfamily member 19)
- Fzd3 (frizzled class receptor 3)
- Nf1 (neurofibromin 1)
- Lama5 (laminin subunit alpha 5)
- Fgfr2 (fibroblast growth factor receptor 2)
- Ldb1 (LIM domain binding 1)
- Krt27 (keratin 27)
- Sav1 (salvador family WW domain containing protein 1)
- Smo (smoothened, frizzled class receptor)
- Krt71 (keratin 71)
- Fuz (fuzzy planar cell polarity protein)
- Hdac1 (histone deacetylase 1)
- Hdac2 (histone deacetylase 2)
- Wnt10a (Wnt family member 10A)
- Ctsl (cathepsin L)
- Col6a1 (collagen type VI alpha 1 chain)
- Mif (macrophage migration inhibitory factor)
- Pias4 (protein inhibitor of activated STAT, 4)
- Dkk1 (dickkopf WNT signaling pathway inhibitor 1)
- Apc (APC regulator of WNT signaling pathway)
- Sos1 (SOS Ras/Rac guanine nucleotide exchange factor 1)
- Lhx2 (LIM homeobox 2)
- Egfr (epidermal growth factor receptor)
- Igfbp5 (insulin-like growth factor binding protein 5)
- Alx4 (ALX homeobox 4)
- Sox9 (SRY-box transcription factor 9)
- Lgr5 (leucine rich repeat containing G protein coupled receptor 5)
- Notch1 (notch receptor 1)
- Dicer1 (dicer 1 ribonuclease III)
- Dspp (dentin sialophosphoprotein)
- Intu (inturned planar cell polarity protein)
- Pum2 (pumilio RNA-binding family member 2)
- Foxn1 (forkhead box N1)
- Atp7a (ATPase copper transporting alpha)

Identifier: GO:0022405
Parent terms: is a molting cycle process; part of hair cycle
Child terms with annotated genes: hair follicle development (98); hair follicle morphogenesis (39); hair follicle maturation (9)
